negative regulation of cellular senescence
Rattus norvegicus, Gene Ontology annotations

Any process that stops, prevents or reduces the frequency, rate or extent of cellular senescence.

Identifier: GO:2000773
Parent terms: is a negative regulation of cellular process; is a regulation of cellular senescence
Regulates: negatively regulates cellular senescence
Aspect: biological process
Evidence codes: IDA direct assay; IEA electronic annotation; IMP mutant phenotype; ISO sequence orthology; ISS sequence or structural similarity

Genes annotated directly (7):
- Slc6a6 (solute carrier family 6 member 6): involved in, ISS; ISO
- Ybx1 (Y box binding protein 1): involved in, ISS; ISO
- Gch1 (GTP cyclohydrolase 1): involved in, IMP PMID:30690003
- Bcl6 (BCL6, transcription repressor): acts upstream of or within, ISO
- Nampt (nicotinamide phosphoribosyltransferase): involved in, IDA PMID:28125705
- Abl1 (ABL proto-oncogene 1, non-receptor tyrosine kinase): acts upstream of or within, ISO
- Prkdc (protein kinase, DNA-activated, catalytic subunit): involved in, IMP PMID:22981234

Genes annotated directly: involved in, ISO (15):
Tp63, Ang, Pten, Hmga2, Twist1, Akt3, Sirt1, Rbl1, Zkscan3, Wnt1, Sirt6, Fbxo5, Plk2, Terc, Mif

Genes annotated directly: involved in, IEA; ISO (5):
Cdk6 Terf2 Fzr1 Tert Tbx2
